Organism: Danio rerio
Source: FishEnrichr library GO Biological Process GeneRIF Predicted zscore
Set type: genes predicted for the term from their co-expression with genes already linked to it

Genes (112):
actl6a ajuba akap12b alcamb apela arf1 carm1 ccnd1 cdk1 cdkn1ca cdx1a cdx4 cers2b crabp2b cyp26a1 cyp2aa9 ddx27 ddx39ab dhfr dkc1 dlc dld dlx3b dpy30 dvl2
efnb2b elavl1a etv4 ewsr1a fbl fezf2 fgf3 fgf8a fgfr1a foxc1a foxi1 frem1b fzd7a gar1 gbx1 gpc4 greb1 gsc gspt1l hdac1 her1 her7 her8a hes3 hes6
hoxb1a hoxc9a hoxd4a hspb1 id1 igf2bp1 irx7 ism1 kri1 lama1 lamb1a lft1 meox1 metap2b msgn1 myf5 neurog1 nkx2.7 nog1 nolc1 nom1 nop10 nucleolin nusap1 olig4
panx1a pcdh18b pcna pes1 polr1d prim1 rarab rax ripply1 ror2 rps19 ruvbl2 ryk sae1 sec13 sec31a selenoh selenon sfrp1a slc16a1b smarca4a smo snai1a snu13b sox19a
sp5l ssrp1a tbx16 tfap2a utp25 vangl2 wee1 wls wnt3a wnt5b yap1 ybx1

Gene set: axial mesoderm formation (GO:0048320)
